microRNA set: cellular senescence
Species: Homo sapiens
Database: miEAA, miRPathDB GO Biological process mature

microRNAs (30):
hsa-miR-1179 hsa-miR-1207-5p hsa-miR-124-3p hsa-miR-125b-5p hsa-miR-126-3p hsa-miR-138-5p hsa-miR-145-5p hsa-miR-155-3p hsa-miR-15a-5p hsa-miR-16-5p hsa-miR-181a-5p hsa-miR-200a-3p hsa-miR-206 hsa-miR-218-5p hsa-miR-22-3p hsa-miR-26a-5p hsa-miR-34a-3p hsa-miR-34a-5p hsa-miR-4418 hsa-miR-4763-3p hsa-miR-486-3p hsa-miR-494-3p hsa-miR-509-3-5p hsa-miR-509-5p hsa-miR-543
hsa-miR-572 hsa-miR-663a hsa-miR-6716-3p hsa-miR-892b hsa-miR-96-5p
